# HL60

Organism: Homo sapiens
Source: Harmonizome dataset CCLE Cell Line Gene Expression Profiles
Set type: cell line
Association: gene-cell line associations by differential expression of gene across cell lines
Measurement: gene expression by microarray

Human acute myeloid leukemia established from the peripheral blood of a 35-year-old woman with acute myeloid leukemia (AML FAB M2) in 1976. (BRENDA Tissue and Enzyme Source Ontology, BTO_0000738)

High expression (950):
FUT7, NFAM1, CTDP1, CHIT1, CEBPE, SPN, CEACAM8, LRP3, SLC66A2, DDX6, CLCN7, USP36, REXO1, NCLN, PRG2, DEFA4, TELO2, TRPM2, SNAPC4, GHRLOS, CRYBB2P1, MPO, SLC75A1, PRAM1, MGA,
DAZAP1, OR10H3, LOC100131496, CCDC88B, PPIEL, SLC25A10, CSNK1G2, RRP7A, ANO7, RHOG, P2RY13, INO80D, DHODH, DGKZ, LILRA5, PLPPR3, PIK3CB, LRCH4, NOP14-AS1, PRRC2A, COL23A1, ZNF169, CALHM4, EHMT2, POC1A,
CEBPA, ATAD3A, SYMPK, ZNF526, CILP2, HNRNPA3P1, DPP7, GRK6, P2RY2, ARFGAP2, SRRT, ZBTB12, C9orf78, SFSWAP, TBC1D13, ZNF814, TOB2, LOC339166, CD300LG, NUCB2, ELANE, UBTF, FOXN2, CPSF7, MAN2B1,
EXOSC7, PPARGC1B, MRPS34, AFF1, ZNF544, BPI, AXIN1, ASB14, LINC00330, PRTN3, RPA4, EP400, NSUN5, SPI1, TCIRG1, ZNF221, ZNF417, ZNF408, DCAF16, GJD4, INO80, KLF16, PROKR2, VAPA, CABIN1,
ZNF324B, CARD9, NOP14, RPS6KA1, ZNF587B, TET2, OR8G1, GFI1, EDC4, RIN3, MATK, PTPN7, H1-4, CORO7, REST, RREB1, DOHH, CSNK1G1, UBALD1, CAMKK2, EPX, HK3, ZNF407, MIS18BP1, EYS,
LINC02873, FAAP100, ZNF182, DDX51, AKAP8, B3GNT7, GIGYF1, PLCB2, OSBPL5, ERICH6, LOC440704, CDAN1, CNR2, NSUN5P1, LGALS9, SIGLEC5, IFNA16, WDR18, PLB1, LRP5L, NEU3, PEX26, ZNF562, ZMYND19, ZNF285,
NBEAL2, TRIM14, TAS2R7, MRI1, LOC149373, LOC90834, SRRM2, CEACAM4, EPCIP, IZUMO1, PPIH, PRR14L, MRTO4, HYAL6P, CLTCL1, HDAC10, PSTPIP1, BRD2, MROH6, VPS18, PTCD3, CEACAM3, ZNF263, HPS1, TAF1C,
DOT1L, ZBTB40, LOC100505835, RALBP1, WDR43, GGA3, SLC43A1, CHID1, ENTPD7, ZNF768, CFAP119, SURF6, SNRNP70, FARSA, MCAT, WAS, TSPAN32, CLC, CAMK1, SFXN5, GNL3L, ZNF35, TRAPPC8, RRP1, TAB1,
SLFN13, BRD4, PSTPIP2, CLASRP, SLC11A1, C1orf162, CLEC5A, FCAR, ARG1, N4BP2L2-IT2, KIAA0930, SPNS3, EBLN2, ANKRD18A, TMOD4, KDM8, SH3BP1, ZSCAN20, RBFA, CXXC1, CDC25A, PPP1R2C, DDX28, TRAV21, TBC1D10B,
PCA3, C1QTNF9, SETD1B, TENT5A, MTMR8, TIMM13, NOC4L, PRG3, ZNF33A, SF1, OR1J4, ZNF830, DIS3L2, CCDC137, PRPF19, FKSG29, MGRN1, MYO1F, BRPF1, GRAMD4, LINC02877, CCDC12, ANP32A-IT1, PHKG2, JRK,
CD300LF, ZNF865, CORO2A, NTN3, ANKRD53, SSRP1, GAK, TMEM86B, ANAPC2, ZNF213, FBXW9, SOFU1, CHD8, NOM1, OR2H1, CLRN1-AS1, KIAA1328, SEPTIN7P2, RASGRP2, ZNF142, RFX1, ZNF26, NEBL, NCKAP1L, NUP214,
ROPN1L, ARAF, HSPBAP1, TONSL, D2HGDH, CACNG5, RASSF2, GATD1, ASIC1, ZBTB16, FCN1, CHD4, PPRC1, GMEB1, TRMT2A, PPAN, NPM3, TCOF1, ADNP2, RRP8, FAM194C, STK10, PARL, PDPR, AFMID,
LOC728084, RUNX3, KRT38, KRTAP4-3, TEX13B, PTGR3, KHSRP, DGCR11, NECTIN1, SPEN, THRA, FLJ32955, TRPC2, LOC100505658, USP20, USP4, TRPC7, ARHGAP4, SLC25A2, IFT122, CXCR2, SLC7A13, ADORA3, LOC100505918, TMEM207,
SLC9A8, ATAD5, SMARCD2, MTF1, CHAF1A, LOC90784, NELFB, ASIC5, DPPA5, LGALS12, CRAMP1, IRAK3, LYG2, HIRA, RECQL4, EIF5B, POLD1, FAH, CFAP410, SCAP, FOXP1-IT1, SASS6, MAP4K2, LOC100507654, WDR90,
KIRREL3-AS3, CATSPER2, GRB2, SLC8B1, PRKCG, SMG7, NTNG2, TRIM21, CD4, SIRPB2, B4GALT5, IQCC, UBN2, AMER1, CLEC12A, PADI4, SH3BP5L, ZC3H3, SLX4, TNPO3, SPP2, PRKCD, PPP4R2, CST7, TRPM7,
UPK3A, AFG3L2, IPO13, STK11IP, MLC1, METTL26, TUBGCP6, MIR646HG, ADGRG4, TNFRSF1B, TRMT1, LEP, LRIT1, IMPACT, TRIM66, PHF12, TMCO2, ZNF394, ARHGEF18, TGFBRAP1, EWSR1, DCAF1, ITPRID1, MCEMP1, RELT,
RIPPLY1, LOC400548, PXK, MBD3, HP, TYROBP, TACC3, SERPINB10, PUS1, ZNF383, TLR8, CTSG, PPP2R2D, KIAA2013, MRPS25, DDX54, FXN, FPGS, ZNF195, SF3A3, RBM19, FERMT3, MMP27, ADRA1A, CNNM3,
PPP6R1, SMCHD1, RASAL3, QTGAL, NUFIP1, IQCF4P, HNRNPUL1, LRRC52, MAZ, EXOC3, AIF1, UBXN1, S1PR4, FBRSL1, APPL1, RFWD3, RETN, NAT10, ANPEP, LRPPRC, FFAR4, ZNF628, REG3G, ADAMTS10, PEX5L-AS2,
NME9, ZNF502, DNAJC27-AS1, NKTR, BOD1L1, TREX2, RAD54L2, ANAPC5, GTF3C5, MAP2K7, LIG1, AZU1, CFD, FAM170B, TUBGCP2, POU5F1P4, LINC01554, SNHG7, MYO15A, RAMP3, PTPN6, UBXN11, SLC25A28, PRR22, POLE3,
NAA80, IGSF10, VAMP8, FPR2, RGL4, PPP1R27, ANKRD33B, PALD1, PIAS1, DGCR8, ATXN7L3, TBC1D22A, LRRC18, SDK2, ANKRD13D, RBM27, SLC22A8, BAHCC1, GHSR, DDX31, SLC19A1, UPF1, NKRF, ZNF2, MAP10,
SELENOO, GPR34, FLJ20712, POLE, ADAT2, USF3, THOP1, IL22, PLAC8L1, SH3BP2, MYO1G, APOA5, GNA15, OR2W1, SPATA31E1, OGFOD2, CCNT1, PCBP1-AS1, HSD3B2, AARSD1, PHKA2, DEPDC5, E2F3, SCARNA2, LPO,
LTF, RALGAPA2, VSX1, LOC286114, RNF24, NXF3, LOC100507424, DCD, TBC1D2B, FBXO24, ATG16L2, ZXDC, FUT4, B4GALT2, C9, KRTAP9-3, SLC24A4, MNDA, ZSCAN25, NLE1, RPUSD1, LINC00466, FCRL4, DHX37, IGHV4-34,
LOC100499194, LST1, LOC100506882, FGF16, LOC100507389, ARHGEF1, ITPA, STK11, SLC22A16, ZNF419, GANC, POU2F1, NCF4, IL17RA, AP5Z1, INTS6, LUZP4, ZNF668, TRIM35, FCGR3B, PWWP2B, LRPAP1, GCDH, PARP8, PRR23E,
LOC100652768, TAOK2, PABPC3, SIRT7, ACOX3, POMT1, SIGLECL1, KBTBD11, LRRC37B, ERP29, DENND4B, GCA, SRCAP, REV1, TAF1, PRR12, RILPL2, AHRR, UGGT1, KIR3DL2, PIWIL4, TSSC4, CHD1L, MAPKAPK3, ZBED4,
HNRNPUL2, EIF3B, CCDC159, ZNF593, FAM193B, OR8G2P, KRTAP17-1, NSD1, ACTL7A, PROK2, GAPT, TMEM213, ZNF564, API5, ZNF770, OR10C1, OR10A5, LHCGR, PDCD11, NOVA2, SLC22A15, GIT2, BLTP2, ARRDC2, FAM9A,
RNPC3, CFP, MSL2, DENND3, CWC22, ZNF202, TBL3, ADAM30, KRT35, VSIG4, DPPA4, DPH3P1, RANBP10, ZNF671, RSPO1, GATAD2A, WDR5, ZNF516, TXN2, MIIP, SFXN2, PES1, HMGXB4, MCM5, ZNF547,
LINC00523, SH2D4B, CSF3R, CPS1-IT1, PKMYT1, NPY2R, ZNF100, MTIF2, DNAH1, SIRPB1, CLEC12B, IGF2-AS, THEMIS2, CARS2, DCLK3, LETM1, SLC16A7, TAF4B, PMM2, CLEC4D, CYBB, TESC, EFTUD2, CCDC18, LPCAT2,
CD244, RPGR, DBF4B, TPM3, BMS1, MED24, MAFK, GTF2H4, SPAG11B, ALAS1, NADSYN1, LAT2, SYNGR1, GOLGA3, CRYGA, ZNF90, ATAD3C, SCAF4, BLOC1S3, GPR183, ATXN7L3B, XPO6, ATP5ME, DOP1B, CHI3L1,
ANP32B, ZNF766, LDHAL6B, POLR3H, RAD54L, LDB1, SETD1A, SIVA1, CAPN15, ORAI2, AMPD3, PAOX, EIF3A, SUV39H1, BDP1, APOBR, SRRM1, GABRA6, KRTAP1-3, MAP3K19, SART1, TSHZ1, TSPYL6, ATXN7L1, ADGRG3,
CLTC-IT1, ATP6V0B, URB1, GABRR2, DNAAF10, TIMM10B, TNFSF13B, ALX4, METTL14, OR1F2P, CHMP4A, DDX41, ING5, P4HB, THOC2, LOC100506122, RNASE3, WASF2, ABCB10, C11orf42, CDADC1, RAC3, ANXA11, MZT2A, MACROD1,
TMC8, C2orf80, CD47, OR11A1, PRRC2C, MTSS2, UBIAD1, ZNF518A, RP1L1, POLR2J4, SPAM1, SMIM12, RGSL1, MOS, PPIL2, GPR85, MIDN, NXT2, GPR20, MS4A3, PCDHGA1, RNASE2, VIT, ZNF136, SNORD104,
GRK2, GSTA3, MED12, TXLNA, B3GNT8, LRRC3B, MFSD1, NRDE2, PGK2, OR5P3, FAM78A, BRF1, AGTPBP1, INTS5, LENG8, LOC441025, RPLP2, BAZ2A, SCMH1, ZNF852, SLC26A8, TNMD, LYST, ATG13, ELP2,
PGP, FLJ16779, ARID3A, CDKL5, MS4A6A, HYCC2, SLC39A3, SYCN, LTC4S, AKT1, S100A12, ASIP, FAM181A-AS1, RTEL1, SKI, KRT3, CLN6, RPUSD4, KRT36, TAF1L, BCKDK, PFKL, H1-5, HCFC1, VPS11,
ZNF212, TNPO2, SLX4IP, BEND2, AGER, DUT, SERBP1, SETD2, ZBTB48, PPP1R37, ZNF787, SPATA1, PARN, TALDO1, PHRF1, UBA52, TAF15, AGO1, SYCP2L, TAF5L, TRIM11, CIMIP2B, ATXN3, RNASE2CP, GNB4,
LOC339568, FGR, RUSF1, ARHGAP9, LIAS, TPP2, F11, VPS39, SAG, CALR, PIGN, FAM174C, ZDHHC3, ZNF718, ZNF667, TRMT61A, CPAP, TMEM232, SUGP2, B3GALT1, ETV6, ZEB2, FBXO41, RBM10, LOC100505878,
PRMT2IP, ATP8B4, CHRNB2, CCL23, ADH1B, CENPT, DUS1L, LHX3, ORAI1, RAPGEF1, PARVG, NAA60, PCP2, POLL, SLC10A1, UBN1, DNAJC5, SIGLEC7, SLC25A19, GAPVD1, RLIM, SLC35H1, VPS33B, MRPL55, FCN2,
BCLAF1, CAD, ACAD9, SLC29A1, ZNF445, FES, EHMT1, FAM53B, ADPGK, MANBA, DDX24, ATP5PF, KLRB1, FAM201A, GPATCH3, GPATCH1, MAU2, M6PR, SNRPA, MYCBP2, LINC00051, PPY2P, ICAM3, MAN2A2, TMPRSS5,
TRIM52, SF3A2, TTLL12, CTDSP1, CLUH, SPPL2B, OLIG1, MRPL23, OR2L1P, LOC100505570, HEMK1, NPHS2, RGS19, DFFB, IGLV5-45, PTPRCAP, SIN3A, LOC729296, IL18RAP, SLC22A9, FRY, INE1, CD300LB, MSRA, IRF2BP1

Low expression (286):
TULP3, KIAA1191, RDH11, ISCA2, DLGAP4, STAM, ARPC1A, GFM2, PHYH, KANK2, TRIM32, EIF2B2, SLC41A1, SMTN, TWSG1, RHOC, POLK, GABARAPL2, PEA15, MAP1LC3B, SAT2, TOP6BL, MFN1, UGP2, TRIM23,
RAB1A, RAB18, TMEM263, ZBTB1, ZFYVE16, FXR2, PSMD10, PHLPP2, SAMD8, CEP70, SNX6, SUN1, KGD4, ABI2, PP2D1, ADAM10, IFT81, PRPSAP1, BMPR2, MTX3, GYS2, LIFR-AS1, DYNLL1, SLC30A5, ZNF664,
DDX3X, TMEM14A, LPIN1, SNX2, FBXO3, FTH1, ARHGAP12, CALM2, SPATA33, TUBB3, MAP3K6, FAIM, PIAS3, SYAP1, ATP6V1D, DYNLT1, IRF2BPL, DCUN1D1, MMADHC, PPP2CA, SNAPC3, SNTB2, KIF3A, KRT6C, ARHGAP21,
CAPRIN2, ACO1, NAA20, TSEN34, THNSL1, NGRN, TMED7, BIRC2, SGMS1, CETN3, ARL2BP, POMGNT1, TMEM9, NT5C3B, ABHD6, ZBTB4, CSTB, BCLAF3, CCSER2, WDR54, RASA1, WSB2, PCCA, ROM1, AGT,
CPNE3, DNAL1, SENP2, MAGEF1, MTERF2, HABP4, PIK3C2A, TSPAN17, AMZ2, MCUB, RHBDD2, FH, CCDC92, PRDX3, LRRC1, DNAJA1, CTNNA1, GFPT1, SELENOT, RRAGA, IFT43, CSNK1G3, TMEM135, MLN, ERBIN,
OSBPL11, TREML4, SERTAD1, PDE6D, EFNA4, LRRTM1, NOL3, ATF2, UQCRQ, PALS1, LCAT, CNIH1, FADS3, BAG3, COLEC11, SELENOS, SRD5A1, CUL4B, RAB22A, P3H4, SLC25A4, PBK, GOLM2, KIF1B, ERCC8,
RAB5A, CD46, PAIP2, ANXA2P2, CHMP5, KLHL27, ISOC1, NIPA1, OSBPL10, ACVR1, FLOT1, TMED2, LRFN3, EXT1, E2F5, CLCN2, ADAM9, CDK7, MTMR12, SERINC1, DLK2, PIGH, MTA3, TMEM41B, TDP2,
PRPSAP2, SLC37A3, TMEM116, PXYLP1, SMIM15, RBFOX2, DYNLT2B, ARHGAP5, IDS, TXNDC15, PPP2R5B, RABAC1, TMEM126B, KIF6, PRMT9, CASK, PDCD10, HSPA4, IGSF8, CALML5, TBC1D12, ID1, CAST, MREG, IFT22,
TSC22D1, SNX25, OPTN, PRKRA, CCNG2, SLC12A2, PTK2, NSMCE2, STAU1, GLRX3, VMP1, GCH1, KNSTRN, DMWD, LPP-AS2, FBXO21, PJA1, TAF7, PDZD11, MOCS3, EXT2, ID3, BTBD10, MED11, SDF2,
ATG10, CRK, ELOVL6, PPARD, ILK, SCYL2, CSRNP2, MINPP1, PECR, NRTN, FARP1, C1orf122, KCTD11, MIER2, ZBTB25, C12orf75, GARRE1, TUBB2A, RAC1, MINDY3, GNA11, STX1A, DNAJA2, DUSP1, PNMA1,
WASF1, DZIP3, SCO1, RUFY3, UBE2D2, FER, SPATS2, GOT1, KIF20A, KIF16B, RCN2, COPS8, BMPR1A, UBE2G1, MED6, CAMLG, MAP2K1, DENND4C, CDC14B, HS3ST6, PEX39, PDK2, ADCY3, EIF5A, ANXA2,
PARP3, KIFBP, GGPS1, HERPUD2, ZNF207, SLC18B1, ZBTB38, SLC9D1, ERG28, CCNB1, SNAPIN
